# nephronophthisis 11

Organism: Homo sapiens
Source: Alliance of Genome Resources disease annotations
Evidence codes: IAGP association of genotype and phenotype

A nephronophthisis that has material basis in homozygous or compound heterozygous mutation in the TMEM67 gene on chromosome 8q22.1.

Associated genes (1):
- TMEM67 (transmembrane protein 67): implicated, IAGP PMID:20607301; IAGP PMID:19508969; IAGP

Identifier: DOID:0111118
Synonyms: NPHP11
Parent terms: is a nephronophthisis
